splicing factor binding
Canis lupus familiaris, Gene Ontology annotations

Binding to a protein involved in the process of removing sections of the primary RNA transcript to form the mature form of the RNA.

Identifier: GO:1990935
Parent terms: is a protein binding
Aspect: molecular function
Evidence codes: IEA electronic annotation; IPI physical interaction

Genes annotated directly (1):
- CLNS1A (chloride nucleotide-sensitive channel 1A): enables, IPI with UniProtKB:Q9Y4Z0 PMID:15905169

Genes annotated directly: enables, IEA (5):
- SF3B4 (splicing factor 3b subunit 4)
- RBM20 (RNA binding motif protein 20)
- SF3B5 (splicing factor 3b subunit 5)
- SF3B1 (splicing factor 3b subunit 1)
- RBM14 (RNA binding motif protein 14)
